Organism: Mus musculus
Source: Mouse Genome Informatics, Mammalian Phenotype annotations of single-gene genotypes

Genes whose perturbation gives this phenotype (18):
- Ahi1 (Abelson helper integration site 1): Ahi1<tm1Jgg>/Ahi1<tm1Jgg> PMID:20081859
- Arl3 (ADP-ribosylation factor-like 3): Arl3<Gt(OST263303)Lex>/Arl3<Gt(OST263303)Lex> PMID:16565502
- Arl6 (ADP-ribosylation factor-like 6): Arl6<tm2Vcs>/Arl6<tm2Vcs> PMID:22139371
- Clcn7 (chloride channel, voltage-sensitive 7): Clcn7<tm1.1Lex>/Clcn7<tm1.1Lex> PMID:20448277
- Crx (cone-rod homeobox): Crx<tm1Clc>/Crx<tm1Clc> PMID:10581037; Crx<tvrm65>/Crx<tvrm65> PMID:21052544; Crx<Rip>/Crx<+> PMID:24382353; 5 more
- Lpcat1 (lysophosphatidylcholine acyltransferase 1): Lpcat1<rd11>/Lpcat1<rd11> PMID:24557352
- Mitf (melanogenesis associated transcription factor): Mitf<mi-di>/Mitf<mi-di> PMID:4092923
- Nr2e1 (nuclear receptor subfamily 2, group E, member 1): Nr2e1<tm1Rtyu>/Nr2e1<tm1Rtyu> PMID:10706625
- Oat (ornithine aminotransferase): Oat<tm1Dva>/Oat<tm1Dva> PMID:10655512
- Pde6a (phosphodiesterase 6A, cGMP-specific, rod, alpha): Pde6a<nmf282>/Pde6a<nmf282> PMID:18849587
- Pde6b (phosphodiesterase 6B, cGMP, rod receptor, beta polypeptide): Pde6b<rd1>/Pde6b<rd1> PMID:11114194
- Prph2 (peripherin 2): Prph2<Rd2>/Prph2<Rd2> PMID:11853768; Prph2<tm1Nmc>/Prph2<tm1Nmc> PMID:11978760; Prph2<Nmf193>/Prph2<Nmf193> PMID:18763016
- Rho (rhodopsin): Rho<tm1Jlem>/Rho<tm1Jlem> PMID:9892703; Rho<tm1Phm>/Rho<tm1Phm> PMID:9020854; Rho<R3>/Rho<R3> PMID:19741247; 1 more
- Rorb (RAR-related orphan receptor beta): Rorb<tm1Mba>/Rorb<tm1Mba> PMID:25296752
- Rpgrip1 (retinitis pigmentosa GTPase regulator interacting protein 1): Rpgrip1<nmf247>/Rpgrip1<nmf247> PMID:19679561
- Rs1 (retinoschisis (X-linked, juvenile) 1 (human)): Rs1<tm1Web>/Y PMID:11983912
- Sema4a (sema domain, immunoglobulin domain (Ig), transmembrane domain (TM) and short cytoplasmic domain, (semaphorin) 4A): Sema4a<tm1Kik>/Sema4a<tm1Kik> PMID:17409257; Sema4a<tm3.1Akum>/Sema4a<tm3.1Akum> PMID:23360997
- Tulp1 (TUB like protein 1): Tulp1<tm1Pjn>/Tulp1<tm1Pjn> PMID:10607826

Phenotype: absent photoreceptor outer segment
absence of the photoreceptor region that is rich in the visual pigment rhodopsin
Identifier: MP:0008585
Parent terms: is a abnormal photoreceptor outer segment number
